Relations of Homo sapiens SLC22A17 in MSigDB transcription factor motif sets, through Pathway Commons

SLC22A17 has its expression controlled by AR; ATF6; EGR1; EGR2; EGR3; EGR4; IRF1; MAZ; MYOD1; NF1; NHLH1; POU3F2; REPIN1; SMAD4; TCF3; TFAP4; UBP1.